Organism: Caenorhabditis elegans
Source: WormEnrichr library GO Biological Process AutoRIF
Set type: genes linked to the term through PubMed papers that mention both

Genes (19):
atg-16.1 atg-16.2 atg-18 atg-2 atg-3 atg-4.1 atg-4.2 atg-5 atg-7 epg-2 epg-6 epg-7 epg-9 lgg-1 lgg-2 pgl-1 pgl-3 sepa-1 sqst-1

Gene set: aggrephagy (GO:0035973)
